FOXJ2 (forkhead box J2)
Homo sapiens, TransmiR v3, ChIP-seq

Level 1: binding at a predicted promoter (22):
hsa-mir-4642, hsa-mir-212, hsa-mir-6800, hsa-mir-7-3, hsa-mir-6883, hsa-mir-661, hsa-mir-6508, hsa-mir-27a, hsa-mir-9903, hsa-mir-25, hsa-mir-5689, hsa-mir-24-2, hsa-mir-93, hsa-mir-3688-2, hsa-mir-7112, hsa-mir-1255b-2, hsa-mir-3188, hsa-mir-23a, hsa-mir-132, hsa-mir-12136, hsa-mir-106b, hsa-mir-10392

Level 2: binding at a promoter supported by high-throughput data (16):
hsa-mir-1268b, hsa-mir-1306, hsa-mir-1914, hsa-mir-3618, hsa-mir-3652, hsa-mir-3654, hsa-mir-3655, hsa-mir-4259, hsa-mir-4485, hsa-mir-4750, hsa-mir-609, hsa-mir-647, hsa-mir-6816, hsa-mir-6834, hsa-mir-6857, hsa-mir-6873
